GO term: histone H1K26me2 reader activity
Species: Mus musculus
Database: Gene Ontology annotations
Description: A histone reader that recognizes a histone H1 dimethylated at lysine 26.
Identifier: GO:0160268
Parent terms: is a histone H1 reader activity
Aspect: molecular function
Evidence codes: IEA electronic annotation; ISO sequence orthology

Genes annotated directly (4):
- L3mbtl1 (L3MBTL1 histone methyl-lysine binding protein): enables, ISO
- Cbx3 (chromobox 3): enables, ISO
- Cbx5 (chromobox 5): enables, IEA; ISO
- Cbx1 (chromobox 1): enables, ISO
